HPO Gene-Disease Associations
Organism: Homo sapiens
Source: Harmonizome
Phenotype-causing gene mutations of human phenotypes from disease knowledgebases

OPA1 (centrocecal scotoma; A scotoma (area of diminished vision within the visual field) located between the central point of fixation and the blind spot with a roughly horizontal oval shape. (Human Phenotype Ontology, HP_0000576))
FUCA1, MANBA (tortuosity of conjunctival vessels; The presence of an increased number of twists and turns of the conjunctival blood vessels. (Human Phenotype Ontology, HP_0000503))
LIFR (metaphyseal rarefaction; Reduction in density of metaphyseal bony tissue. (Human Phenotype Ontology, HP_0004980))
ATP1A2, CACNA1A (hemianopic blurring of vision; Transient hemianopsia associated with the aura phase of migraine. (Human Phenotype Ontology, HP_0001125))
ECM1, IKBKG, PORCN, TP63 (patchy alopecia)
MVK (morbilliform rash; An exanthema consisting of widespread pink-to-red macules (flat spots of 2-10 mm in diameter) or papules (red bumps) that blanch with pressure. The macules and papules may cluster and merge to form sheets over several days. (Human Phenotype Ontology, HP_0012282))
CHST3 (fixed elbow flexion)
MVK (fluctuating splenomegaly; Intermittently increased size of the spleen. (Human Phenotype Ontology, HP_0006268))
DLAT (jerky head movements)
MMP2 (thin metatarsal cortices)
SCN4A (paradoxical myotonia; A type of myotonia that worsens with repeated muscle contractions. (Human Phenotype Ontology, HP_0011809))
SH2D1A, UNC13D, WIPF1 (reduced natural killer cell activity; Reduced ability of the natural killer cell to function in the adaptive immune response. (Human Phenotype Ontology, HP_0012178))
ABCD3, GNPAT, HSD17B4, PEX5 (calcific stippling; An abnormal punctate (speckled, dot-like) pattern of calcifications in soft tissues within or surrounding bones (as observed on radiographs). (Human Phenotype Ontology, HP_0002832))
TRPV4 (halberd-shaped pelvis)
BANF1, BLM, FERMT1 (spotty hyperpigmentation)
MECP2 (gait apraxia)
DBH, DDC (intermittent hypothermia; Episodes of reduced body termperature. (Human Phenotype Ontology, HP_0005964))
CTNS (corneal crystals)
SPG21 (akinetic mutism; A brain disease characterized by marked reduction of nearly all motor functions including facial expressions, gestures and speech output, but with some degree of alertness. (Human Disease Ontology, DOID_4267))
COL2A1, HOXA13, MATN3 (delayed tarsal ossification; Delayed maturation and calcification of any of the tarsal bones, seven bones of the foot comprising the calcaneus, talus, cuboid, navicular, and the cuneiform bones. (Human Phenotype Ontology, HP_0008103))
HEXB (impaired thermal sensitivity)
COL2A1, HOXD13, CCN6 (enlarged interphalangeal joints)
MYH7 (amyotrophy of ankle musculature; Atrophy of the muscles of the ankle. (Human Phenotype Ontology, HP_0009031))
AKT1, COL1A1, COX4I2, IDUA, PRKAR1A (calvarial hyperostosis; Excessive growth of the calvaria. (Human Phenotype Ontology, HP_0004490))
LBR (sternal punctate calcifications)
HRAS, KARS1, NF2 (vestibular schwannoma)
CYB5A, CYB5R3, HBA1, HBG2 (methemoglobinemia)
EDA, EDAR (periorbital wrinkles)
COL11A1, VPS13B (incisor macrodontia; Increased size of the incisor tooth. (Human Phenotype Ontology, HP_0011081))
CLCN1 (emg: myotonic runs; Spontaneous, repetitive electrical activity demonstrated by electromyography (EMG). (Human Phenotype Ontology, HP_0003730))
